MYC_MCF-7_hg19_1 (part 2 of 3)
Homo sapiens, Harmonizome dataset ENCODE Transcription Factor Binding Site Profiles

Set type: transcription factor binding site profile
Association: gene-transcription factor binding site profile associations by binding of transcription factor near transcription start site of gene in cell line
Measurement: transcription factor DNA-binding by ChIP-seq

Genes, continued:
MNAT1 MTFR1L CCDC24 CRYGD PPT1 PFKFB4 MINDY2 CLEC4C MYO19 STAT5B HSBP1 PCDHB14 TCTA NDUFA13 SLC71A2 ZNF835 GJD3 APBB3 RAB11A ARHGEF17 CCNDBP1 HAR1A TMEM231 ZNF664 BLTP2
PSMA5 PIK3IP1 PSMD7 ARMC6 GDPD4 SNORA61 UNC80 THBD LOC644961 ABCA10 SNAPC1 HDAC4 KCNG3 HOXA5 METTL4 DPYD TAF10 TIMM10B PRELID3A AVEN OSBPL10 ENTPD4 LINC00485 PARG LINC00612
PLOD2 PRMT5 CCT7 PSMG3 MAP9 GDAP2 ASPH LOC729911 CCNE2 MAPK14 USP16 FGFR1OP2 P4HTM SLC4A1AP ESYT2 DBP HNRNPL USP31 SRD5A1 ZBTB26 FAM120A NDUFS7 MCM4 OR2Y1 MANBAL
CEP70 ATP5MC3 PNPLA6 B4GALT1 TCEAL4 ODAD4 ICE1 RMI1 ST6GAL1 CTU1 SIN3A CBR3 HCFC2 HSPBP1 CTDSPL CADM4 FASTKD1 WASF2 POLG CCT5 ZNF460 NUP42 CCDC126 ZNF337 TIMM44
RNF187 ZNF607 MAGI3 TVP23C PTP4A1 POLR1G OGFR ANKRD18DP ZNF664-RFLNA ELAVL3 REX1BD SSNA1 CNST LPIN3 TRAM1 GLS2 KDM3B NAT9 MYD88 ISOC2 SUV39H2 ARPC5L APBA3 TTC8 SNORA16A
RNU6ATAC RNF19A ENTREP1 VRK3 RABEP1 MAN1A1 ZNF134 ZFP36L2 ENOSF1 SYNCRIP PCDHGB5 LOC643201 CMTR1 GAS5 POLR3K ZHX1 LOC439994 IMPA1 MIR1538 MCF2L-AS1 OSBPL2 NDC80 WDR44 EPN3 TLNRD1
SLITRK4 VPS53 COX14 DAZAP1 HPS3 PTEN TBX6 ADIPOR2 TSLIG1 SUGP2 TRPC4AP TVP23B KGD4 DNAJC2 SKA2 TMBIM4 SCO1 DCUN1D5 PLEKHB2 GPR158 RARS1 PCDHA13 SANBR REEP4 TOB2
MGME1 NOP2 CABLES2 INSM2 MTURN SPESP1 SMIM15 PLS1 GUSBP1 CNOT2 KCTD15 TMEM201 KMT5C TFDP3 FAH COPS7B SLC44A1 SNORD75 ZBTB33 NMNAT3 FFAR2 SLC25A36 SAMD13 STOML2 IFNAR1
ZDHHC9 SAMD4B MZF1 EGLN2 ST3GAL1 MLKL H2AC16 FAM53B DGKE ARF4 DSP IFT20 TAF1D LYRM4 METTL3 CDKN2C PRR23A NKX3-1 SLC25A16 SNORD77 STOM ISG20 COX15 PRKCI MECR
MICAL3 GK5 POTEE DOC2B NEK8 PNPO LIG3 RUNDC1 PPARGC1B GHDC C10orf88 XPNPEP3 MIR3613 ZNF684 SIRAL2 DDX43 DSG2 SLC30A5 POM121C YIF1A DFFB METTL8 ARFGEF3 RNF138P1 ARRB2
ASTE1 FTL ZBTB35 DNLZ TACO1 TUBB4B MIR3143 CWC27 CLGN LOC644656 MIF GRID2 KLHL8 NRP1 MRPL40 SPACA9 GALNT11 TKFC OXNAD1 ZNF280D LOC728554 CLDN18 NDUFA7 CLCC1 ZNF613
HYCC2 MACROD2 PGK1 CKLF STEAP2 MZT1 TUBG1 WHAMMP2 SNORA13 SCAF4 HNRNPA1 SNORA64 ZNF300P1 SETD9 ZNF485 ARCN1 RAB5A SEC14L5 ZFYVE27 SNORD68 BRAP SF3B6 HNRNPA1P10 PIGS DHX29
NUP43 MSTO1 RTTN RRP1B CCN3 SVIL REREP3 TBC1D13 TMEM39A SPRED1 LINC00324 WIPI2 DIMT1 PGM3 ADAM32 HSPA1L SELENOI EXO1 SMIM3 SNX6 SLC25A33 PCDHGA9 CCSER1 STARD7 ATP1A3
ABHD14B PHKA1 CCDC47 EGR1 POLR3B GPBP1 PSMD6 RNF13 CDV3 FAM161B DDIT4 HNRNPAB PKIA NSUN2 UGP2 PIP4K2B MAPT PKD1L1 UNC13D PYCR1 FYN NAA16 ZNG1A CASC15 PEX1
NLE1 RCC2 SYPL1 TIMM17A MCEE UBP1 MDM4 WDTC1 OGFOD3 TMEM250 ECHDC1 XPO4 CHDH COXFA4 OR1D5 SLC38A12 SSBP4 HECTD1 CHKA TXNDC15 SPOPL GTPBP4 ATRIP DICER1-AS1 ZNF598
TLCD1 INTS2 PRR7 PPP4R2 RAB37 CCDC39 SNORD50A TPR LNPEP GTF3A NCOA2 ZNF143 RMND1 SLC7A14 MIR320A PTGER3 POLD1 C9orf43 RAB3C DDI2 GPR149 TKT CCDC157 VPS4A NME3
MKKS PDE7A GFM1 ZC3H6 PVR TLCD3B JPX KIF1B IL17D MST1R TM9SF3 HNRNPUL2 CASC3 MIRLET7I COA8 MFSD2A RBM33 LINC01011 NAE1 ERICH6 PLPPR2 BRWD1-AS1 PPP4R3A PEAK1 NDUFA8
UBE2R2 CDC26 EXO5 CCNT2 UAP1L1 MRPL54 DDX42 PRDM1 ZFYVE9 GTPBP8 DEF6 APTX BTG2 BBS1 ZNF180 USP15 CACNG7 DDX39A MRPS21 CDK4 ZNF799 GOLGA1 SLC25A5-AS1 ZSCAN32 RCN2
ERBB4 MYOM3 ING1 RHOBTB3 C1QBP PECR DDAH2 PXT1 HMBOX1 DNAJC9 REXO1 AURKAIP1 AGO3 CFAP52 BLVRA MTBP CT62 SLC7A5P1 LAMTOR2 COG6 ZNF562 IL17RB RBM26 SLC39A1 CDC42BPB
FUT9 FAM241A MICALL2 GDPGP1 VTA1 STX18 FAM221A CYB5R1 MSL2 RBM25 FIGNL1 FBXO30 SLC27A6 PDE1B CGAS TBC1D5 RBAK TPRA1 ABHD5 TNK2 CCNB1 WHAMM NCKAP1 VWA1 KSR2
SNHG20 AVPR2 KLF9 SERBP1 VCPIP1 SPAST AASDHPPT VTI1B POLH POLR3H POLR3G FBXO28 VPS26A ZNF563 KLHL17 CRELD1 RIMKLA RWDD2A MFAP3L PRKDC CCDC170 IFNGR1 CCDC86 PRICKLE3 MIR3936HG
CTNND2 ATP11AUN INO80E MT2A ANAPC4 RPA1 DVL1 OXLD1 ZFP2 EMSY C22orf39 PHLDA1 SLC25A6 VWA8 MIR23B PIAS3 MYH9 ROPN1B TNFSF12 AFG2B ZNF542P UXT DHX9 CD160 MIR378D2
RIOX2 NUP35 RAB11FIP2 RBM19 SNORD35B ATXN2 EEF1A1 DNAJC27 HIBADH BCKDHB SQLE ARHGEF38 FEM1C RRP15 LSR HACD2 DFFA TRAPPC6A TBK1 MIR1181 COMMD9 CTSH ATG13 OR13C8 CDC50A
ARL2BP ANXA6 PPP2CA CD300LG GLE1 L3HYPDH PXDNL MTFR2 PSMG4 CCNQP1 GCDH LOC100287704 PHLDA3 PRR29 HIRIP3 SETD5 ARHGAP22 SNORD15A NUF2 HSD17B4 USPL1 PIGY TRIM35 CDC40 RRM2
PPM1D FGD6 RAB4A OR2AT4 BHLHA15 PGD FBXO45 SECISBP2 CAPRIN1 ZEB1 IDUA SNORA14B TAF1 DCAF12L2 RABL2B CPE CALB1 ABTB2 MAK16 MED12L CFAP69 RLN1 SH2B1 CBX5 DUSP28
VHL ADGRA3 NACC1 SHISA5 ZSCAN31 RAPH1 DHCR7 ERCC6L2-AS1 ARRDC1 OTULIN NUDT6 FZD1 USP53 TMEM117 DCAF8 SCRT1 SIKE1 CNNM2 HYMAI PSMD1 RPL19 TTC5 SOD1 TBC1D9B USP20
ZFP30 NEAT1 SCAND1 ZNF271P ZYG11B EPCAM CFD ARID1A CPNE3 ALG11 PAK1 LONRF2 BAG2 C18ORF21 OSGEPL1 BIRC5 ENTPD5 LOC100507250 HEATR6 HMGCLL1 FASN PCDHGA12 PRKCH RPL30 ARL6IP6
DCLRE1C NRF1 ZRANB3 DNAJC15 ITGAV GPRASP3 MIR665 TTPAL ARC OR4D5 BCL9 PCOTH CADM2 SMIM26 VAMP2 RDH10 ARL17A FLVCR1 LURAP1L SRRM1 ABCA17P PSMD9 CPT1A SGO1 MAP2K2
INHBB WDR3 RDH14 SHCBP1L GHSR ELP3 MIR4754 PRDX2 SCAP RAB10 DEPDC1 CCDC88A PAIP2 LOC440600 HEBP2 RLN2 JPT2 OMA1 PGBD2 PRDM10 TCEAL2 TXN APP DCTN4 U2AF2
PEX7 CPSF4 MIR18A SRP54 QTGAL PLK4 HNRNPDL ACOT13 SLC15A4 SRSF5 TICRR KIFAP3 MEX3B EFTUD2 DOK1 RBM12B-AS1 CARD10 ACP6 TMEM169 BLOC1S5-TXNDC5 ZNF767P UTP11 NHP2 KDM6B PNPLA8
RGS11 BLOC1S4 BAX BTG1 H4C6 UTP15 SNHG32 DMAC2L ENKUR GLUD2 NDUFV3 KDM2A SNTB1 KHDRBS1 NCOA6 SPAG11A TIPIN MICU2 AP3S2 POP1 PPAN-P2RY11 LARS1 GMPPB UFM1 SLC25A46
FAM124A TRIM36 CCDC112 CRPPA CSNK1G2 KIF2B RUNDC3B ATP5MC2 TMEM219 SHPK UIMC1 PPIC PIERCE1 TMF1 MTCH2 VPS26C ARL5A WDR87 BCRP2 SREK1 PSMB10 INPP5F NUP37 H2AC6 PXYLP1
ANGEL2 GRPEL2 PCDHA12 PDCL3 SLC25A39 PYGL SNX30 SLX1B-SULT1A4 RBM14-RBM4 TELO2 TMEM237 STEAP1 HTR7P1 RCOR1 POLRMT DMRT2 CLN3 TMEM138 KLHDC2 AKAP1 MIR1284 UBQLN1 SORBS3 TRNP1 MME
MRGPRD MRPL32 LYPLA1 SDCBP DGCR8 SYT1 ANAPC11 LOC100130357 SLIRP-OT1 PHF21A SZT2 PPP1R9B BUD13 TIMM21 AIP CHD1L TRAPPC1 FBXL19 CEP350 EOGT HBQ1 GNL3L CD320 DCUN1D4 NMRAL1
MPG MCRIP2 PSRC1 HS6ST3 ZXDB PRMT1 ZNF639 CDK5RAP3 RPL17-C18orf32 DYNC2I1 TXLNA EPS15 NDUFA5 SUPT4H1 ATP2A3 USP25 FH CASR ZHX2 RPL4 CRIM1 GLG1 C6orf62 EDC4 CNBD1
NPAT SERP1 CEP19 CROT SPG21 TTC41P NUB1 UBQLN4 MRPL48 COX7A2L YTHDF3 BCS1L NUP107 ZBTB1 ATP6V0B LYPLAL1 PEX2 ORC5 LZTR1 RPL21P28 TUFM RBPJ TBR1 VMA22 ZNF473
SLC25A32 TIGD6 PPP3R1 TARBP1 EML4 SEC13 CCN2 SGK3 POLR3D PAN3 BLCAP KXD1 RPS14 SAR1B ALOXE3 FNBP1 FKBP1A USP24 FDXACB1 LUZP6 SMPD4 CRSP8P MEIS2 H2BC14 SNORD54
ALG6 KRTAP4-5 DMRTA1 FBXL19-AS1 POGK ESM1 DUSP11 POLR2G FAM20C ASXL1 CEP250 EIF3J TOLLIP ALYREF COX17 STT3B MRPS25 ZNF367 TP53 SYNGAP1 RALBP1 SNORA71E TRAF6 NRG4 RAPGEF4
PARK7 PKP2 CMYA5 EPM2AIP1 CDKL3 TUG1 SEPTIN2 TMEM132A TSLIG3C TFAP4 COPZ2 SIM2 ACOX3 LARP4 MLPH SEMA3E RPS28 ATF2 SPATA7 XXYLT1 PRKCE RAB6A NSMCE1 GRIN3A TSNAX
FOXJ2 BIRC7 FRMD4B NUFIP1 RAB9B JUN FOXR1 ZNF202 EGR2 MACIR PPP1R26 UBA1 ADD1 GLIPR1L2 CHCHD6 ARMC3 KPTN RPF2 METTL23 ANKRD28 EIF2B3 UTP20 ALDH6A1 ACY3 ELAPOR2
UBIAD1 PACS2 SSBP1 GALNT18 SKA3 PALS1 HSPH1 NUDCD3 MIR4721 DDX27 ASXL3 MREG ZCCHC7 CMTM3 TPT1 ENOX2 COA7 ABI3BP STX17 KCTD11 NABP1 FUT8 MRPL18 CD276 TRMT1L
MTHFD2 CNDP2 SUPT20H RPL35A SLC25A38 HADH ASAH1 ARFGEF1 PEMT HNRNPA3 NMBR ABT1 RBM14 MIR152 SETD2 FXN PHAX INTS1 RPL15 TNPO2 PLEKHA3 CKMT1A PELP1 PRR12 SLC25A25
ALKBH3 ATP5MG ZMYM6 IFRD2 HBS1L FKBP1A-SDCBP2 MAB21L1 KRTAP4-1 ZNF594 WDR18 TMEM116 YWHAZ SLC20A2 TMEM40 PCDHGB1 PPFIBP1 GIGYF2 P4HA1 ETS2 TOR1A MIR4519 KIAA0586 DCAF16 PSMB1 RILPL1
RPS6 BRD9 RBKS MC3R HPD SPAG9 HSD11B2 UPF2 MAP3K1 TENM4 MAP3K3 PRRC2C TERC AHR TRIP13 ABLIM3 ARPP19 GCA LOC285626 SNORD59A COASY ALDH7A1 SARS1 CLN6 GAS2L3
AP3B1 ACY1 PAX3 MOB4 PODXL2 PKM MTF2 H2BC13 LRRC57 LNPK KDM1B FOXD1 OGDH TRIM52 HRK DOC2A SWT1 PPP1R12B PCYT1A LOC100506207 SELENOH ITPR2 VPS29 CENPS-CORT PCCA
CRYBB2P1 CUX1 MIA2 FAM114A2 IPO7 MIR572 FKBP4 RSPH6A AP3M1 JTB GABPA METAP1 PDIA3 ZFPM2 FOXG1 CDC73 YWHAH-AS1 TMCO6 CNTD1 ATG7 GALNT4 ATL3 PCDH1 TOR1AIP1 TNFRSF10A
WDR43 SF3A1 SGSM2 HAS2-AS1 ZNF879 NKX2-8 LOC100130950 DPH6 NCR3LG1 PTGR2 NKIRAS1 USP48 DDX28 PTBP1 HASPIN LYRM9 ALOX15B SFRP4 GRK4 SERPINI1 XCL2 MGC12916 MRPS7 TNFRSF10A-DT TP53RK
PPP4C MIR3147 PTAR1 BIRC6 LSM7 PPP1R2C KRTAP10-9 PARP3 SMARCD2 YAF2 CDK5R1 WDSUB1 KCNQ4 BBS5 IGDCC4 VCF2 NEMP2 FTCD SYDE2 SLC35E3 SNHG10 RAD23A DDX23 KCNB2 MED9
ADGRL1 NSL1 GATD3 KIN CELP CASD1 OSER1 ALOX15 RAPGEF6 CRLF1 SLX4IP NFE2L2 ADRB2 ANKS1A PDS5B FAM120C SUCLG2 EIF2AK3 ZC3H8 FBXO7 NOL6 MRPL39 CD47 AURKB XK
RNF224 LLGL2 MTFP1 SRSF2 JUP AATF TMEM229A YRDC BPTF MORF4L1 PEG10 SELENOT COG1 KIF9 PWWP2B RAB39B HARS2 ITFG2 TIGD2 CBX8 NFKBIA DKK1 CLEC16A SLC9A3-OT1 DLG4
RPN1 MEPCE MYBBP1A CRYM ZNF22 SDCCAG8 DDIAS EIF3A EPHA3 ARID2 SUGT1P3 EME2 CDK13 ZC3H13 LOC100289495 TJP1 FN3K SNORA79 DENND1B UHRF1 POLR2H DAZL PLD6 PRXL2A TRAPPC4
C9orf85 AOC3 CCDC43 CEP68 TEX2 GPR3 MIR4678 TMEM26 CUTC ZNF345 LOC644554 SCN5A RSRC2 ANKRD46 SOCS1 FCHO2 MIR3175 GCLM ZDHHC21 RYBP HNRNPM ALKBH5 GMDS KBTBD2 UBE2G1
URGCP RPS25 RFC1 LOC100288842 MAGEA6 UNC45A CDC16 ZNF446 ATP5ME LMBRD1 HPS5 DLK1 ZXDA PTPRU LSM14A RNF144B PEX6 S100PBP GDI2 ADAMTSL2 DENND5A KANSL3 HOXA2 ADAMTS17 NARS2
LOC100506023 TMEM60 TLCD3A ANGPTL5 MYO9B GLO1 UBAC2 ANKRD63 EEF1AKMT2 PCDHA4 KAT6B NR2C2 DAPL1 FLNB MIR153-1 HSBP1L1 SOCS5 PAQR9 NUP93 SMYD5 C8orf74 TCF24 TRPM4 HOOK1 SNRNP70
TENT4B MBD1 RSL1D1 ZNF148 LOC100288846 LOC257396 SUPT3H ZDHHC5 KPNA1 VPS45 DCP1A DICER1 LUC7L3 STX16-NPEPL1 BRCC3 ABITRAM C3orf38 PHF11 TUBGCP2 SF3B1 MARCKS ZNF33B NOC2L KHSRP RNASEH2A
FYCO1 PGP RABGGTB ZNF14 ZNF431 TRERF1 NANS ZNF81 PCDHGA8 AZI2 NTSR2 TAB1 FLVCR1-DT LOC100631378 HNRNPH1 IGFBP3 AP1S2 DLD PHF12 DDB1 VPS8 MIR208A SRM PLA2G12A CYP26C1
H3C6 VSTM2L KIAA0319L MTDH NSUN4 ZCCHC14 WDR74 TRIM13 DELE1 LCORL STX16 CLN8 GORAB SUMO1P1 ANKRD18B MCM3AP NDUFV2 PDZRN3 DCAF10 HOXA4 IMPDH2 TAS1R1 TSPAN15 RSL24D1 DHX57
CLN5 PFAS CEP83 H1-5 AP1S3 CKS1B HSD17B7P2 MED27 ALDH5A1 P4HB SMARCA4 CLHC1 SUGCT PTTG1 ZNF500 GABPB2 VSTM2A BRIX1 TAS1R3 ERCC5 SLC35E2A GAR1 ZZEF1 DRAM2 FAM120B
KTI12 CAD MIPEP WHRN TCTN1 TIAL1 TDRD5 EIF5A MRPL43 SOX12 ZNF250 RMDN3 FKBP15 PCDHGB6 EHD1 LAMA3 NME7 PDGFRL HEXA MRPS31 FAM168B ZNF582 TPMT MAGOHB PRDX1
ERCC8 ACBD6 BEND6 FUNDC2 TNFRSF10C MSX2P1 MRPS34 MAP2K7 MIR548F5 MCCC1 GPR176 PHF7 GPR135 ARV1 CEP126 CHRNE RAB11FIP1 ACYP2 GNL3 ATAD3B ZC3HAV1L FOXRED2 CEBPA TRAIP CYP51A1
RBM15 ADPRS EFCAB12 TMPO WDR11 EIF4G3 PIGM DNAI4 REP15 PAPLN SNORD25 BARHL1 MON1B TBP FLJ13224 ZNRF2P1 RALGAPA1 TMEM25 RPAP3 HEXD DPY19L2P2 SNHG11 BANP DAGLA TMEM80
ISM1 POP5 ZNHIT2 FAN1 DHX37 UBA3 YARS2 CCDC138 GATC C19orf48P MMAB CIP2A AAR2 WARS2 IL10RA ARL8B ARGLU1 HRH3 SLF2 MRTO4 FKBP7 CHST8 ICE2 RTRAF C16orf46
MAST2 ADGRV1 DOLK NIPSNAP3B POLI FBXL18 TERF2IP CLNS1A OLIG3 UNC13B KIAA1586 EIF4A1 XKR8 MARCHF6 SLC38A6 ZNF653 SMARCC1 USP19 WDR4 FOXO3B SNORD28 DERL1 TMEM256-PLSCR3 RBM4B NXT1
TNFRSF10D ANKRD50 RIOK1 PARP2 RTN4RL1 CSNK1D PDS5A PIMREG ZNF815P FTSJ3 ASH1L C1GALT1 XKR9 BLVRB PPP1R42 MMD2 C19orf73 ESR2 GADD45A TULP3 RIMS2 CFAP206 ZC3H4 XPO6 CFAP410
ACOT1 SLC39A10 TIPARP-AS1 VTI1A TSGA10 ZNF507 TRMT2B LRSAM1 SKOR1 CLCN2 ZNF430 LOC81691 GMEB2 CALCOCO1 ZNF43 TET2 RASGRF1 NDUFAF6 GPR27 ERLEC1 PDIA5 AP2M1 PRPF18 LEMD2 RASSF4
DOP1A GNPNAT1 MIR4253 PTGDS FBXW5 B3GNT1 HMMR NPLOC4 ST7L HES4 LDAH JKAMP PARL PYGB ABCC4 NUDT9 RGS7BP ECI2 SIGIRR RASA2 ITGB3 BET1 ZCCHC9 BNIP5 ATF5
PCDHA5 RAB40B HIGD2A INKA1 MED7 GNAI3 PFN1 TNFSF13 SMC2 TTC33 BNIP1 PRXL2C CENPQ CRLS1 CCDC81 H2BC20P ATPSCKMT NUDT16L1 HLCS BORCS5 ZNF221 PI4K2B TMX4 YBEY GCN1
MOAP1 CAPNS1 DIS3L2 MIR3664 RARG ARK2C MAP10 LRRC59 DNAJC1 TYMSOS KRTAP4-11 HSPB1 RAPGEFL1 ALOX15P1 PRPF4 OXTR MRPL49 COQ4 LOC100506746 TMLHE RNF167 GJB2 CCDC85B PIGX TTC13
CIB1 SUZ12P1 POMZP3 ZNF804B NAA80 MRPL2 ZNF638 HAUS8 AMIGO3 DDX59 GUCY1A1 TAF5L SNX14 ANAPC7 LRRC40 AP5M1 CFAP44 LOC100287846 SH3GL1 ERBIN MRM3 RIOK3 CPLANE2 BLTP3A IRS1
ALG14 C2orf76 COX20 RPLP2 RPAP2 ZNF621 AGBL2 CDC20 FHIT LINC01816 ZNF783 SYNGR4 PRR34 ESYT3 EIF4ENIF1 SMDT1 KIF3A RPS8 KNTC1 H2AC17 SLC12A9 NOC4L MOK PSMB3 ZFP36L1
RALA PTGR3 RPL23AP53 CLASP2 PLEKHG3 CPSF6 ATP6V0E2 WBP1L PCDHGB2 GLS TBC1D4 ZNF335 IDE GID4 UGDH COLGALT1 RAB27B ZNF850 DENND4A ZNF770 SYNJ2BP-COX16 MON2 SNRPC GPHN KIF26A
MMADHC MTIF2 AKTIP TYK2 SNX8 DYRK3 ACVR1C IVNS1ABP SDAD1 USP14 LINS1 ZCCHC8 TMEM258 DDX24 SPDYA TOM1L1 MIR4329 XYLT2 PCBD2 KDM8 MRPL1 SNAPC3 MAT2A WDR53 PPP1CB
PIH1D2 BCL3 BNIP3L NBEA SNORD43 CRAT BRI3BP SLC9B1 MPV17L2 UFC1 MRPL17 POLR3A HDGF PBRM1 CKMT1B RXRA CCP110 PTPN13 FAM174C GPATCH8 SLBP AK7 ARL5B PKP1 DUSP1
ANKIB1 RPS27L COMTD1 STRN3 STX7 POLG2 C19orf12 DRG1 TYMP GRPEL1 CFAP418 CISD2 CDC123 ATP13A1 POLK SUPT5H SNORA17A TCHP KPNA5 ZNF589 ACADVL PDCD6 FAM174A DDX21 CNOT8
SNORD18A DZIP3 STX4 KLF4 MIR92B EIF1AX EDN2 SLC2A4 MBNL3 DAAM2 GLCCI1 SNRPD1 PRKAR2A CCDC107 DARS1 PCTP CYB5D2 AKAP8 LPXN RPP40 SLC25A17 CKS2 SCLT1 PAM16 HIRA
BMP2K PURB SH3BGR PRMT7 SCARNA2 WDR26 ZCWPW1 PITPNA TMEM161B TMA16 RMND5A CDK7 EAF2 NSUN3 EI24 SLC6A6 PFN2 EPHA4 BEND3 STN1 RPL3 SNRNP200 ZNF18 RPS16 MLLT1
DPH1 SHISA2 LACC1 BAP1 RPS6KA5 GPATCH4 BMP1 ZSCAN16 TADA2A MIR3153 EPB41L4A-AS1 TSPAN4 MRPL23 ST8SIA6 SNRPB DNAI1 PGAP2 SNORA84 EID2B CCDC85A KRTAP4-8 SLC16A13 CELSR3 COPS6 IFIT5
MIR191 ZNF519 NOL10 KCTD18 TTC28-AS1 TOE1 LZIC ATG16L2 URB1-DT NME1-NME2 STAMBP SENP3 CFAP298 SMTNL2 SDC3 PAWR TSEN2 EID1 DMAC1 H3C14 TMEM222 ENDOG PJVK MYH7B NUDT16
JMJD1C CEP290 NGLY1 QTRT2 PGAM5 AMPD2 TRMT61A MIS12 SOWAHA GET1 SEH1L DNAJA1 KCNJ3 FLJ37035 LOC100506844 ANKRD16 RB1CC1 PDHX ADAM15 PARS2 ADAMTS6 NDUFC2 C3orf80 NMI PSMC4
MVD PMS2 USP32 XKR6 GPD1L ZNF496 DTX3L TRNT1 PIGH AZIN1 MIR636 MAP3K13 ERMARD OIP5 BTF3L4 AFG3L2 PRDM10-DT USP43 TENT5A MAP3K20 MIR3189 SNORA50C ADCK1 INTS13 ATM
ZNF544 ARHGAP5 WDR12 CENPN B4GALT2 TEPSIN CCT6A2P REV3L MAN2C1 ABHD14A ERRFI1 DCTN1 CSE1L DYNC1I2 CKLF-CMTM1 FAM177A1 EMC7 RPL7 PDCD6IP C3orf52 AURKC TRA2A MACROH2A1 CTDNEP1 THNSL1
SLC10A7 RICTOR CADPS2 LHFPL5 PCDHA6 SNORA7A HAUS7 C5orf63 TFDP2 VPS35 RAB33B CCDC169-SOHLH2 DYNC2LI1 THAP12 MAP7 HMBS FTCDNL1 DNAJC9-AS1 GTF2A1 COXFA4L2 EOLA2 CHD4 MNX1 BEX2 IGSF9
TAF1B POLR2D CCNO BBS9 FANCF TSC22D1 DPH2 PTPN1 SERF2-C15ORF63 ILF3 SLITRK3 SHQ1 CCND1 PCDHGB4 TXNDC17 RPL36A-HNRNPH2 MUTYH GUSBP11 NSUN7 SMAD3 UACA LCMT2 KCTD20 DPYSL3 USP34
DNAJC10 TRIM7 MIR3714 USP42 IP6K1 TRIB1 APPL1 PXDC1 RPS15A RNH1 ZBTB45 EEF1B2 FAM162B OTOP2 FAM226A TRMT6 ZNF354C ATP5MC1 FAM133B PRR23B RNF7 CLK1 CPN2 GLMN TP53TG1
ABLIM2 FEN1 IPO4 ZNF574 EIF1AD KLC3 TMEM167A ATAD3A SNHG12 BRINP3 DNAH7 NAGLU TOMM40 ALG8 UTP3 MARVELD1 H4C1 CNTROB MIR3913-2 LMX1B ANP32B PPP6R3 MIR3610 TM2D3 LSM11
SLC2A1 ESF1 ACSL4 CENPS TCF7L1 DNAJB14 HS3ST3A1 UMPS NSUN5P1 ATL1 RARS2 SPIN2B E2F5 SERF1B SIPA1L3 SOX9 ARL6IP1 RNU4ATAC KIF16B CCT2 SP2 FBXO48 BMPR2 CALM2 TECPR1
CCNL2 ATR RGS5 ERC1 PLEKHA5 CCDC66 MPLKIP ERO1A HNRNPR EPHA6 KDM3A USP40 VMA21 AMZ2P1 ZNF146 BICD1 PPP1R15B MAP4K5 PPIA NSUN6 RNF145 FAM219A ADAT2 NADK2 ULK3
TOPORS ZCCHC3 SLC35E1 RPH3AL LAPTM4B ARID3A CYB561A3 NFX1 SCNN1G CCDC146 ADGRF2P DDX19B CCDC77 NIPSNAP1 ASXL2 ZNF527 ZPBP GPR157 TSHR UFSP2 SLC39A6 SIK1 EIF2B4 PLAA IARS1
ANAPC1 TGFBR1 GLTPD2 DSN1 IL12B LOC100131691 SEC24B PITRM1 NOM1 PENK TWF2 CKAP5 FOXP2 ETFB PDK4 LGI3 CACNA1B KIF3B MAML1 ALG2 LOC100131564 RAD51L3-RFFL MFHAS1 ZP3 MTG1
TCEAL1 MISO1 ZNF28 ALMS1 CYP2A13 CAT NOTCH3 SPG11 TYSND1 KLHL32 PTGER4 TRIM9 LOC100507557 CHAC2 TTC4 UBE2G2 TRAPPC3 STK10 SMAP1 COPS8 GTF3C6 COL20A1 PUS1 VKORC1 C19orf53
JARID2 CCNI MRTFB H2AC4 POU3F2 PCID2 HMG20A MIR1539 MRPS33 CNIH3 RERG HAPSTR1 MIR4757 MAEL SNAPC4 ANKRD34C ZNF443 KRTAP3-3 MUC1 MIR4523 NARS1 ERCC4 SMIM11 UNG TMEM234
GGCT ADRA2B MISP POLR1A EEF1D UNC50 TPD52 AMIGO2 ZKSCAN1 RHOT1 ZNF169 KCNJ12 CNPY2 ACBD3 RBAK-RBAKDN ODAD1 KBTBD3 LOC285074 RSBN1 OR3A3 GSS UGGT2 MIR4632 STPG2 CLTB
CYFIP1 RUNX1T1 MIR3621 KLHL18 KIZ WDR59 UBA2 SLC39A13 RPLP1 ANGEL1 DCAKD ALDH1B1 KRTCAP3 MNS1 FAF1 MAP7D2 RFK GFM2 ZNF546 MAGOH ZKSCAN8 HCRTR1 UBE2D1 HADHA MIS18BP1
PRMT2IP COA5 CEP104 MFSD1 COBLL1 RPL8 MTX2 INTS12 NOP56 RBBP8NL KCTD13 DXO RCE1 ZNRF2P2 HCG4 SERINC2 UBE2E1 HOGA1 RANBP17 GATA6 ARB2A CSNK1G3 TAF2 CHTF8 RPS29
LOC286190 IL20 HDLBP PLK3 MRFAP1 ALDH3A1 MIR17 INO80 PABPC1L2B TMEM67 NACA ZNF644 VRK1 IFT56 ADNP HS3ST1 ZSCAN22 SIRAL1 PHF5A CSTF2 DDX54 SEC16A C7orf25 OTUD6B GRID1
